Organism: Homo sapiens
Source: Gene Ontology annotations
Aspect: biological process
Evidence codes: IBA biological aspect of ancestor; IC inferred by curator; IEA electronic annotation; IMP mutant phenotype; ISS sequence or structural similarity; TAS traceable author statement

Genes annotated directly (11):
- TERF1 (telomeric repeat binding factor 1): involved in, TAS PMID:27918544
- XRCC3 (X-ray repair cross complementing 3): involved in, IC (part of telomere maintenance via recombination) PMID:15507207; IMP PMID:21903669; IBA
- SLX1A (structure-specific endonuclease subunit SLX1A): involved in, IMP PMID:24012755; ISS (happens during cell cycle); IEA
- WRN (WRN RecQ like helicase): involved in, TAS PMID:27918544
- EXO1 (exonuclease 1): involved in, TAS PMID:27918544
- BLM (BLM RecQ like helicase): involved in, TAS (part of telomere maintenance via telomere trimming) PMID:27918544
- SLX4 (SLX4 structure-specific endonuclease subunit): involved in, IMP PMID:24012755; ISS (happens during cell cycle); IEA
- DNA2 (DNA replication helicase/nuclease 2): involved in, TAS PMID:27918544
- SMARCAL1 (SNF2 related chromatin remodeling annealing helicase 1): involved in, TAS PMID:27918544
- NBN (nibrin): involved in, IMP (part of telomere maintenance via telomere trimming) PMID:27918544
- ERCC1 (ERCC excision repair 1, endonuclease non-catalytic subunit): involved in, ISS (happens during cell cycle); IEA

GO term: t-circle formation
A telomere maintenance process that results in the formation of a telomeric circle, or t-circle. A t-circle is an extrachromosomal duplex or single-stranded circular DNA molecule composed of t-arrays. T-circles are involved in the control of telomere length via alternative-lengthening of telomeres (ALT) pathway and telomere rapid deletion (TRD).
Identifier: GO:0090656
Synonyms: telomeric circle formation
Parent terms: is a formation of extrachromosomal circular DNA; part of telomere maintenance via telomere trimming
